Organism: Rattus norvegicus
Source: Rat Genome Database disease ontology annotations
Evidence codes: ISO sequence orthology

Genes annotated directly (1):
- Tex15 (testis expressed 15, meiosis and synapsis associated): ISO from OMIM; ISO from ClinVar PMID:25741868

Disease: spermatogenic failure 25
A spermatogenic failure characterized by maturation arrest at the primary spermatocyte stage resulting in severe oligozoospermia or azoospermia, small testes, and infertility that has material basis in homozygous or compound heterozygous mutation in the TEX15 gene on chromosome 8p12.
Identifier: DOID:0111920
Synonyms: SPGF25
Parent terms: is a autosomal recessive disease; is a spermatogenic failure
